Organism: Homo sapiens
Source: Enrichr library PFOCR Pathways 2023
Set type: genes read from a pathway figure of a published paper
Resource: https://pfocr.wikipathways.org/

Genes (9):
- BDNF (brain derived neurotrophic factor)
- CAT (catalase)
- GDNF (glial cell derived neurotrophic factor)
- ICAM1 (intercellular adhesion molecule 1)
- IGF1 (insulin like growth factor 1)
- IGF1R (insulin like growth factor 1 receptor)
- NGF (nerve growth factor)
- PCNA (proliferating cell nuclear antigen)
- PLG (plasminogen)

Gene set: PMC3135880 F5
Study: PMC3135880
